Organism: Homo sapiens
Source: Harmonizome dataset GO Biological Process Annotations 2023
Set type: biological process
Association: gene-biological process associations from curated gene annotations
Measurement: association by literature curation

Genes (7):
ABCC4 ABCC3 ABCC2 ABCC11 ABCC10 ABCC1 ABCC6

Set: leukotriene transport
Link: http://amigo.geneontology.org/amigo/term/GO_0071716
